Organism: Saccharomyces cerevisiae S288C
Source: Alliance of Genome Resources disease annotations
Evidence codes: IEA electronic annotation

Associated genes (1):
- CCH1 (calcium channel protein CCH1): implicated via orthology, IEA based on SCN4A (Hsa)

Disease: congenital myopathy 22A
A congenital myopathy that is characterized by onset of muscle weakness in utero or soon after birth and that has material basis in homozygous or compound heterozygous mutation in the SCN4A gene on chromosome 17q23. Biallelic mutation in the SCN4A gene also causes severe fetal congenital myopathy 22B.
Identifier: DOID:0081354
Synonyms: classic congenital myopathy 22A; CMYO22A; CMYP22A
Parent terms: is a autosomal recessive disease; is a congenital myopathy
